Gene list: GOBP_DNA_TEMPLATED_DNA_REPLICATION_MAINTENANCE_OF_FIDELITY
Species: Homo sapiens
Database: MSigDB 2026.2.Hs, GO biological process
Description: DNA-templated DNA replication maintenance of fidelity
Exact source: GO:0045005

Members (68):
- ASF1A (anti-silencing function 1A histone chaperone)
- ATR (ATR checkpoint kinase)
- ATRX (ATRX chromatin remodeler)
- BARD1 (BRCA1 associated RING domain 1)
- BLM (BLM RecQ like helicase)
- BOD1L1 (biorientation of chromosomes in cell division 1 like 1)
- BRCA1 (BRCA1 DNA repair associated)
- BRCA2 (BRCA2 DNA repair associated)
- CARM1 (coactivator associated arginine methyltransferase 1)
- CDK9 (cyclin dependent kinase 9)
- CENPS (centromere protein S)
- CENPX (centromere protein X)
- CUL4A (cullin 4A)
- CUL4B (cullin 4B)
- DDB1 (damage specific DNA binding protein 1)
- DDX11 (DEAD/H-box helicase 11)
- DNA2 (DNA replication helicase/nuclease 2)
- DONSON (DNA replication fork stabilization factor DONSON)
- DYNLL1 (dynein light chain LC8-type 1)
- EME1 (essential meiotic structure-specific endonuclease 1)
- EME2 (essential meiotic structure-specific endonuclease subunit 2)
- ETAA1 (ETAA1 activator of ATR kinase)
- EXD2 (exonuclease 3'-5' domain containing 2)
- EXO1 (exonuclease 1)
- FAM111A (FAM111 trypsin like peptidase A)
- FAM111B (FAM111 trypsin like peptidase B)
- FANCM (FA complementation group M)
- FBH1 (F-box DNA helicase 1)
- GEN1 (GEN1 structure-specific endonuclease)
- HLTF (helicase like transcription factor)
- KHDC3L (KH domain containing 3 like, subcortical maternal complex member)
- MCM8 (minichromosome maintenance 8 homologous recombination repair factor)
- MCM9 (minichromosome maintenance 9 homologous recombination repair factor)
- MMS22L (MMS22 like, DNA repair protein)
- MRE11 (MRE11 double strand break repair nuclease)
- MUS81 (MUS81 structure-specific endonuclease subunit)
- NBN (nibrin)
- NUCKS1 (nuclear casein kinase and cyclin dependent kinase substrate 1)
- OOEP (oocyte expressed protein)
- PARP1 (poly(ADP-ribose) polymerase 1)
- PCNA (proliferating cell nuclear antigen)
- PHIP (PHIP subunit of CUL4-Ring ligase complex)
- POLD1 (DNA polymerase delta 1, catalytic subunit)
- POLE (DNA polymerase epsilon, catalytic subunit)
- POLG (DNA polymerase gamma, catalytic subunit)
- POLQ (DNA polymerase theta)
- PRIMPOL (primase and DNA directed polymerase)
- RAD50 (RAD50 double strand break repair protein)
- RAD51 (RAD51 recombinase)
- RAD51C (RAD51 paralog C)
- RBBP8 (RB binding protein 8, endonuclease)
- RBX1 (ring-box 1)
- RECQL (RecQ like helicase)
- RFWD3 (ring finger and WD repeat domain 3)
- RNASEH2A (ribonuclease H2 subunit A)
- RTEL1 (regulator of telomere elongation helicase 1)
- SAMHD1 (SAM and HD domain containing deoxynucleoside triphosphate triphosphohydrolase 1)
- SETMAR (SET and mariner transposase domain methyltransferase)
- SLFN11 (schlafen family member 11)
- SMARCAL1 (SNF2 related chromatin remodeling annealing helicase 1)
- TIMELESS (timeless circadian regulator)
- TIPIN (TIMELESS interacting protein)
- TONSL (tonsoku like, DNA repair protein)
- TRAIP (TRAF interacting protein)
- WRN (WRN RecQ like helicase)
- XRCC3 (X-ray repair cross complementing 3)
- ZNF365 (zinc finger protein 365)
- ZRANB3 (zinc finger RANBP2-type containing 3)
